coarctation of the aorta
Danio rerio, Alliance of Genome Resources disease annotations

A congenital heart disease that is characterized by the luminal narrowing of the thoracic aortic arch, typically located just beyond the left subclavian artery. This narrowing creates an obstruction that can lead to significant cardiovascular complications, including systemic hypertension, left ventricular hypertrophy, and eventually heart failure.

Identifier: DOID:0051054
Synonyms: Aorta Coarctation; Aorta Dominant Coarctation; Aortic Coarctation; Aortic Coarctations; Coarctation of Aorta; Coarctation of Aorta Dominant
Parent terms: is a congenital heart disease
Evidence codes: IEA electronic annotation

Associated genes (2):
- agt (angiotensinogen): implicated via orthology, IEA based on AGT (Hsa)
- mthfr (methylenetetrahydrofolate reductase (NAD(P)H)): implicated via orthology, IEA based on MTHFR (Hsa)
